Bumetanide
Homo sapiens, Harmonizome dataset DrugBank Drug Targets

A member of the class of benzoic acids that is 4-phenoxybenzoic acid in which the hydrogens ortho to the phenoxy group are substituted by butylamino and sulfamoyl groups. Bumetanide is a diuretic, and is used for treatment of oedema associated with congestive heart failure, hepatic and renal disease. (Chemical Entities of Biological Interest Ontology, CHEBI_3213)

Link: http://www.drugbank.ca/drugs/DB00887
Set type: drug
Association: protein-drug associations by manual literature curation
Measurement: association by literature curation

Genes (12):
- CFTR (CF transmembrane conductance regulator)
- PTGS2 (prostaglandin-endoperoxide synthase 2)
- SLC10A1 (solute carrier family 10 member 1)
- SLC12A1 (solute carrier family 12 member 1)
- SLC12A2 (solute carrier family 12 member 2)
- SLC12A4 (solute carrier family 12 member 4)
- SLC12A5 (solute carrier family 12 member 5)
- SLC22A11 (solute carrier family 22 member 11)
- SLC22A6 (solute carrier family 22 member 6)
- SLC22A7 (solute carrier family 22 member 7)
- SLC22A8 (solute carrier family 22 member 8)
- SLCO1A2 (solute carrier organic anion transporter family member 1A2)
